Organism: Homo sapiens
Source: Harmonizome dataset GAD Gene-Disease Associations
Set type: disease
Association: gene-disease associations curated from genetic association studies
Measurement: genetic association by data aggregation from genome-wide association and other genetic association studies

Genes (4):
- HLA-DQB1 (major histocompatibility complex, class II, DQ beta 1)
- HLA-DRB1 (major histocompatibility complex, class II, DR beta 1)
- TLR1 (toll like receptor 1)
- TLR2 (toll like receptor 2)

Gene set: lyme disease
A primary bacterial infectious disease that results_in infection, has_material_basis_in Borrelia burgdorferi, which is transmitted_by blacklegged tick (Ixodes scapularis) or transmitted_by western blacklegged tick (Ixodes pacificus). The infection has_symptom fever, has_symptom headache, has_symptom fatigue, and has_symptom skin rash called erythema migrans. If left untreated, infection can spread to joints, the heart, and the nervous system. (Human Disease Ontology, DOID_11729)
